Relations of Homo sapiens HS3ST1 in MSigDB transcription factor motif sets, through Pathway Commons

HS3ST1 has its expression controlled by FOXO3; FOXO4; MEF2A; POU2F1; POU6F1; SOX5; SRY; VSX1.